Organism: Homo sapiens
Source: miEAA, miRWalk GO mature

microRNAs (9):
- hsa-let-7b-5p
- hsa-miR-124-3p
- hsa-miR-132-3p
- hsa-miR-155-5p
- hsa-miR-16-5p
- hsa-miR-18a-3p
- hsa-miR-335-5p
- hsa-miR-421
- hsa-miR-93-5p

microRNA set: GO0004047 aminomethyltransferase activity
